Organism: Bos taurus
Source: Gene Ontology annotations
Aspect: biological process
Evidence codes: ISS sequence or structural similarity

Genes annotated directly (1):
- ALDH7A1 (aldehyde dehydrogenase 7 family member A1): involved in, ISS

GO term: negative regulation of endosome to plasma membrane protein transport
Any process that stops, prevents or reduces the frequency, rate or extent of endosome to plasma membrane protein transport.
Identifier: GO:1905750
Synonyms: down regulation of endosome to plasma membrane protein transport; down-regulation of endosome to plasma membrane protein transport; downregulation of endosome to plasma membrane protein transport
Parent terms: is a negative regulation of intracellular protein transport; is a negative regulation of protein localization to plasma membrane; is a regulation of endosome to plasma membrane protein transport; is a negative regulation of endocytic recycling
Regulates: negatively regulates endosome to plasma membrane protein transport
